Set: Mantle Zone B Cell - Spleen
Species: Homo sapiens
Database: Enrichr library HuBMAP ASCTplusB augmented 2022
Set type: marker genes of a cell type
Resource: https://hubmapconsortium.github.io/ccf-asct-reporter/

Genes (102):
MS4A1, IGKV2-30, IGKV4-1, IGKV3-20, IGHV3-73, IGLV6-57, PNOC, IGLV3-21, IGHV3-21, SH2B2, IGKV1-9, IGLV1-47, IGHV4-59, CLEC17A, IGKV3-11, FCRL5, IGLL5, CR2, IGLC2, BHLHE41, CD19, TLR10, DIRAS1, IGLV4-69, IGLV3-27,
IGLV3-19, IGLV7-46, SPIB, IGHV5-51, IGKC, IGHV3-53, IGKV1-8, IGKV1D-8, HLA-DOB, IGLV3-10, ABCB4, IGKV2-24, IGLV2-11, IGLV3-9, CD40, IGLV8-61, ZNF860, IGHV4-39, FCRL3, IGHV1-46, FCRL2, SHISA8, VPREB3, IGLV1-40, FAM177B,
IGKV2D-28, IGHG1, IGHV1-18, IGHV6-1, C12orf42, IGLC3, CH17-60O17.5, CD22, CRIP3, GNG7, CHL1, PRAMENP, CD79A, IGHM, IGHD, IGKV1-16, CDK14, FCRL1, IGHV4-34, IGLV1-51, IGKV2D-29, IGKV3-15, IGKV1D-39, LCN10, IGLC7,
IGKV1-12, DENND5B, LILRA4, IGHV3-20, IGLV1-44, IGKV1-5, IGHV3-33, FCER2, IGLC1, IGLV3-1, IGKV1-17, IGHV3-11, TNFRSF13B, IGHV1-2, IGLV2-14, IGLV4-60, TNFRSF17, IGLV2-8, IGHV2-5, BLK, FCRLA, IGKV1-33, IGLV2-23, CD27, IGLV3-25,
KLHL14, IGHV2-26
